RELB (RELB proto-oncogene, NF-kB subunit)
Homo sapiens, ChEA3 tissue library, hematopoietic

Content: genes co-expressed with the factor in samples of this tissue

Co-expressed genes (300):
PFKFB3, PIM3, RP11-432M8.21, RP11-185J20.2, TYRL, OR5D13, RAB24, FAM8A3P, SIGLEC16, FBRS, ZDHHC7, TMEM114, NFKB2, RP1-300I2.2, PLEKHM2, VIPR1, SLC43A2, TYK2, RPL26P9, ARMH3, LILRB3, C1QTNF5, CYTH1, FMNL1, IL1B,
CSNK1D, EZH1, F10, RP11-735A19.3, ZC3H12A, RP11-162O12.1, BP-2168N6.1, PRYP4, OR7D1P, TPM3P3, HELT, TPD52L3, NFKBID, RP11-480G7.3, OR11G1P, RP11-570J4.2, CTC-461H2.2, OR5W1P, FAR1P1, BCL3, RP3-425C14.7, RP3-358H7.1, MAGEA11, DCLK1, VN1R7P,
TNFAIP3, PIGO, OR4A5, OR4A42P, LONRF2P1, PPP1R15A, IL4R, CHCHD2P7, RP11-626I20.2, HDAC3, TOMM22P4, RP11-29O6.2, RP11-322D14.1, RP11-290L1.7, OR5D17P, RP11-113D6.3, OTC, RP11-131J4.12, ARL8A, CSRNP1, TRAF3, NFKBIA, CICP20, ATP2B1, TMEM259,
METRNL, RP11-77K12.7, SSX9P, OR4A10P, GADD45B, SPZ1, CCNL1, GPAT3, PELI1, CUL5, TENT4A, SQSTM1, PRYP3, KDM6B, SKOR2, CDK5RAP3, MTND6P19, ADGRE5, MIDN, DUSP8, MAP7D1, ARID5A, REXO1, CENPP, RARRES2P9,
ZNF408, PATL1, PLK3, ANKFY1, RELT, DNPEP, KDM2A, CTD-2014B16.1, FOSL2, RAPGEF1, RP11-452K12.6, SSX6P, RP11-359I18.1, CTDSP1, GAL3ST2, EHD1, HLA-B, SSX2, OR8B7P, CXCL8, OR4A41P, BTG1, RPL7AP25, RP11-709P2.1, FAM229A,
PER1, FZR1, ASTL, ADAM8, UBTFL1, RPSAP7, MAPKAPK2, RP11-414H17.2, LMBR1L, ZNF847P, JUNB, IFFO2, KLF13, H1-10, NINJ1, CICP27, ADAP2, CBX1P5, ATF3, UBALD1, CD83, ADORA2A, RP11-380D15.2, HTR3D, RARA,
TAMALIN, OFD1P11Y, ZBTB7A, TMEM184B, PDCD1, LIMD2, IRF1, CHMP4B, UPP1, ELF4, TRAF4, TNIP1, UBALD2, JUND, PHF1, POLD4, MRTFA, GRSF1, NR4A1, OR4A1P, ENPP7P12, CIC, MAFB, SBNO2, SMLR1,
HLA-C, BBOX1, RALGDS, WDR45B, RAB35, RAF1, HELZ2, EPS15P1, RP11-18B16.1, IER2, PIK3AP1, RNF19B, SLC15A3, RP11-343B22.2, HLA-A, MAPK8IP3, SBSN, MAFG, MKNK2, KLHL40, MAN2C1, ZFP36, ANAPC2, OR8K5, SGTB,
EFHD2, CLASRP, CTB-78O21.1, GABARAPL1, CCL3, APOOP2, CTD-2033D24.2, RP11-927P21.5, RP11-790I12.6, GNA15, BHLHE40, RPSAP50, SEMA3E, GTPBP1, PRR7, GMEB2, TNIP2, GCNT7, CYRIA, NFKBIE, HCAR3, STX11, CRTC2, RP11-144G6.13, NEU4,
RP5-854E16.2, PLEKHO2, SPATA2L, UBAP1, IL10RA, SIK3, ULK1, FURIN, MEF2D, PPAN-P2RY11, RIN3, RP11-548K12.12, SH2B2, PNPLA2, RELA, UBR1, DCAF15, ATXN1L, RP11-360O19.5, EMP3, ARHGAP9, ERHP2, CYTIP, BTG2, CRY2,
ARHGEF10L, PPP1R16B, RAB5C, SF1, ETS2, TYMP, TOPAZ1, ABHD17A, AGFG1, MAFK, CXCL16, GRINA, SCYL1, CEBPB, LMNA, NR4A3, IZUMO4, RGL2, CXCL2, FAT1P1, CBX3P8, NOP53, AC009963.6, DUSP1, RAB8B,
CCL3L3, IER3, PDCD5P2, MTCH1, ARHGAP45, RP11-566K19.12, AL031601.5, NPEPL1, CDC42EP4, ZFP36L1, ZNF692, FMO4, AGGF1P4, CYP51A1P1, PHLDA1, EIF1, C20orf204, SLC9A8, SPI1, ATP5MC1P8, RP11-529F4.1, ULK3, OR4A40P, BRD2, CH17-8C20.5
